Compound: PD002549
Species: Homo sapiens
Database: Probes & Drugs

Targets (28):
- ADORA3 (adenosine A3 receptor): cellular pActivity 5.84
- ADRA2A (adrenoceptor alpha 2A): cellular pActivity 5.38
- ADRB3 (adrenoceptor beta 3): cellular pActivity 5.44
- ALDH1A1 (aldehyde dehydrogenase 1 family member A1): biochemical pActivity 4.2
- AR (androgen receptor): biochemical pActivity 4.94
- ATP2A1 (ATPase sarcoplasmic/endoplasmic reticulum Ca2+ transporting 1): biochemical pActivity 6.46
- ATP2A2 (ATPase sarcoplasmic/endoplasmic reticulum Ca2+ transporting 2): biochemical pActivity 6.46
- ATP2A3 (ATPase sarcoplasmic/endoplasmic reticulum Ca2+ transporting 3): biochemical pActivity 6.46
- CYP3A4 (cytochrome P450 family 3 subfamily A member 4): biochemical pActivity 4.5
- ESR1 (estrogen receptor 1): cellular pActivity 6.7
- FTL (ferritin light chain): biochemical pActivity 4.45
- GROL: biochemical pActivity 4.73
- GROS: biochemical pActivity 4.73
- HIF1A (hypoxia inducible factor 1 subunit alpha): biochemical pActivity 4.1
- HSD17B10 (hydroxysteroid 17-beta dehydrogenase 10): biochemical pActivity 4.5
- HSPD1 (heat shock protein family D (Hsp60) member 1): biochemical pActivity 5.02
- HSPE1 (heat shock protein family E (Hsp10) member 1): biochemical pActivity 5.02
- HTR2C (5-hydroxytryptamine receptor 2C): cellular pActivity 5.73
- KDM4E (lysine demethylase 4E): biochemical pActivity 4.45
- LEF: biochemical pActivity 4.6
- LMNA (lamin A/C): biochemical pActivity 4.85
- SHBG (sex hormone binding globulin): biochemical pActivity 5.92
- SLC6A2 (solute carrier family 6 member 2): cellular pActivity 5.9
- SLC6A3 (solute carrier family 6 member 3): cellular pActivity 5.83
- SLC6A4 (solute carrier family 6 member 4): cellular pActivity 5.61
- TACR2 (tachykinin receptor 2): cellular pActivity 5.58
- TP53 (tumor protein p53): biochemical pActivity 4.6
- TST (thiosulfate sulfurtransferase): biochemical pActivity 4.14
